Phenotype: small lymph nodes
Species: Rattus norvegicus
Database: Rat Genome Database, Mammalian Phenotype annotations
Description: lymph nodes of decreased size
Identifier: MP:0002217
Synonyms: decreased lymph node size; reduced lymph node size
Parent terms: is a abnormal lymph node size
Child terms with annotated genes: lymph node hypoplasia (2)

Genes whose perturbation gives this phenotype (1):
- Rag1 (recombination activating 1): PMID:23150522

Further genes annotated to more specific terms (1):
- Il2rg (interleukin 2 receptor subunit gamma)
